Glomerulonephritis, IGA
Homo sapiens, Harmonizome dataset dbGAP Gene-Trait Associations

Set type: trait
Association: gene-trait associations curated from genetic association studies
Measurement: genetic association by data aggregation from genome-wide association and other genetic association studies

Genes (11):
- PSMB8 (proteasome 20S subunit beta 8)
- MTMR3 (myotubularin related protein 3)
- HCG9 (HLA complex group 9)
- TNFSF12-TNFSF13 (TNFSF12-TNFSF13 readthrough)
- TNFSF13 (TNF superfamily member 13)
- CFH (complement factor H)
- SOX15 (SRY-box transcription factor 15)
- MPDU1 (mannose-P-dolichol utilization defect 1)
- HORMAD2 (HORMA domain containing 2)
- HLA-DPB2 (major histocompatibility complex, class II, DP beta 2 (pseudogene))
- ACOXL (acyl-CoA oxidase like)
